Abnormality of the outer ear
Homo sapiens, DisGeNET, all sources

UMLS: C1846460
Class: Anatomical Abnormality

Score 0.1 to 0.3 (95):
ANK1 KIF1A BRCA1 BRCA2 CD79A CD79B CHN1 ERCC8 CTH EDN1 ERCC4 ERF EYA1 FANCA FANCC FANCD2 FANCE FANCB FANCF FANCG FGD1 FGFR3 FGFR2 GATA4 GJA1
GNAI3 IGHM IGLL1 PEX1 PEX6 PEX10 PEX12 PEX13 PEX14 PIK3R1 PLCB4 PRRX1 PSEN1 PEX19 PEX2 PEX5 RAD51 RAD51C SALL1 SIX1 TBCE TCF3 TWIST1 XRCC2 PCGF2
PXDN NAA10 PEX3 TP63 PEX11B ZNHIT3 EFTUD2 PEX16 PIGL ADAMTS3 SEMA3E MAFB MAD2L2 POMT1 RAI1 MAPRE2 POGZ GRIP1 SIN3A UBE2T BLNK VSX1 RLIM DACT1 BCOR
FANCL RFWD3 FANCI CHD7 PEX26 LRRC8A FANCM FAT4 PALB2 FRAS1 BRIP1 SLX4 COL25A1 CCBE1 SIX5 CEP120 ESCO2 ASXL1 TUBB FREM2
